Organism: Homo sapiens
Source: Enrichr library Rare Diseases AutoRIF Gene Lists
Set type: genes associated with a disease
Resource: https://amp.pharm.mssm.edu/geneshot/

Genes (52):
- ATP2A2 (ATPase sarcoplasmic/endoplasmic reticulum Ca2+ transporting 2)
- RYR2 (ryanodine receptor 2)
- SCN5A (sodium voltage-gated channel alpha subunit 5)
- CA2 (carbonic anhydrase 2)
- TRDN (triadin)
- NAV1 (neuron navigator 1)
- KCNJ5 (potassium inwardly rectifying channel subfamily J member 5)
- KCNQ1 (potassium voltage-gated channel subfamily Q member 1)
- KCNJ8 (potassium inwardly rectifying channel subfamily J member 8)
- HP (haptoglobin)
- BCR (BCR activator of RhoGEF and GTPase)
- MYC (MYC proto-oncogene, bHLH transcription factor)
- LARS1 (leucyl-tRNA synthetase 1)
- CACNA1C (calcium voltage-gated channel subunit alpha1 C)
- CASQ1 (calsequestrin 1)
- TAFAZZIN (tafazzin, phospholipid-lysophospholipid transacylase)
- APCS (amyloid P component, serum)
- NEXN (nexilin F-actin binding protein)
- SCD (stearoyl-CoA desaturase)
- NEBL (nebulette)
- DPP6 (dipeptidyl peptidase like 6)
- CALM3 (calmodulin 3)
- REN (renin)
- HRC (histidine rich calcium binding protein)
- TRIO (trio Rho guanine nucleotide exchange factor)
- CALM2 (calmodulin 2)
- CD68 (CD68 molecule)
- KCNN4 (potassium calcium-activated channel subfamily N member 4)
- KIT (KIT proto-oncogene, receptor tyrosine kinase)
- CASQ2 (calsequestrin 2)
- COIL (coilin)
- ASPH (aspartate beta-hydroxylase)
- SNTA1 (syntrophin alpha 1)
- C2 (complement C2)
- KCNJ2 (potassium inwardly rectifying channel subfamily J member 2)
- AKAP9 (A-kinase anchoring protein 9)
- GAN (gigaxonin)
- KCNE1 (potassium voltage-gated channel subfamily E regulatory subunit 1)
- VIT (vitrin)
- MTM1 (myotubularin 1)
- RYR1 (ryanodine receptor 1)
- MAF (MAF bZIP transcription factor)
- CD4 (CD4 molecule)
- MALL (mal, T cell differentiation protein like)
- KCNE2 (potassium voltage-gated channel subfamily E regulatory subunit 2)
- CXADR (CXADR cell adhesion molecule)
- KY (kyphoscoliosis peptidase)
- CALM1 (calmodulin 1)
- CAVIN1 (caveolae associated protein 1)
- KCNH2 (potassium voltage-gated channel subfamily H member 2)
- DSP (desmoplakin)
- RYR3 (ryanodine receptor 3)

Gene set: Polymorphic catecholergic ventricular tachycardia
